PELO (Homo sapiens): relations recorded in MSigDB transcription factor motif sets

PELO has its expression controlled by E2F1; ETS2; FOXO4; GTF2A1; GTF2A2; HAND1; HNF4A; LEF1; TCF3; TEF; TFDP1.